# eyelid development in camera-type eye

Organism: Homo sapiens
Source: Harmonizome dataset GO Biological Process Annotations
Set type: biological process
Association: gene-biological process associations from curated gene annotations
Measurement: association by literature curation

The progression of the eyelid in a camera-type eye from its formation to the mature state. The eyelid is a membranous cover that helps protect and lubricate the eye. (Gene Ontology, GO_0061029)

Genes (11):
GRHL3, HDAC1, HDAC2, INHBA, MAP3K1, OSR2, SOX11, SRF, STRA6, TFAP2A, TWIST1

Link: http://amigo.geneontology.org/amigo/term/GO:0061029
